# Nfic (nuclear factor I/C)

Organism: Mus musculus
Source: RegNetwork

Targets (63):
- Mbp (myelin basic protein)
- Mapk3 (mitogen-activated protein kinase 3)
- Afp (alpha fetoprotein)
- Hmga2 (high mobility group AT-hook 2)
- Igfbp5 (insulin-like growth factor binding protein 5)
- B4galt1 (UDP-Gal:betaGlcNAc beta 1,4- galactosyltransferase, polypeptide 1)
- Nefm (neurofilament, medium polypeptide)
- Fos (Fos proto-oncogene, AP-1 transcription factor subunit)
- Myh11 (myosin, heavy polypeptide 11, smooth muscle)
- Trp53-ps (transformation related protein 53, pseudogene)
- Ifngr2 (interferon gamma receptor 2)
- Myog (myogenin)
- Pklr (pyruvate kinase liver and red blood cell)
- Tnc (tenascin C)
- Mt3 (metallothionein 3)
- Col1a1 (collagen, type I, alpha 1)
- Cyp1a1 (cytochrome P450, family 1, subfamily a, polypeptide 1)
- Runx2 (runt related transcription factor 2)
- Ncam1 (neural cell adhesion molecule 1)
- Ccl2 (C-C motif chemokine ligand 2)
- Alb (albumin)
- Pkd2 (polycystin 2, transient receptor potential cation channel)
- Plat (plasminogen activator, tissue)
- Sod2 (superoxide dismutase 2, mitochondrial)
- Crygc (crystallin, gamma C)
- Pomc (pro-opiomelanocortin-alpha)
- Akr1b7 (aldo-keto reductase family 1, member B7)
- Lcn8 (lipocalin 8)
- Mdh2 (malate dehydrogenase 2, NAD (mitochondrial))
- F7 (coagulation factor VII)
- Gabra6 (gamma-aminobutyric acid type A receptor subunit alpha 6)
- Omp (olfactory marker protein)
- Zfp28 (zinc finger protein 28)
- Cyp2a5 (cytochrome P450, family 2, subfamily a, polypeptide 5)
- Slc2a8 (solute carrier family 2, (facilitated glucose transporter), member 8)
- Sftpb (surfactant associated protein B)
- Il5 (interleukin 5)
- Prg2 (proteoglycan 2, bone marrow)
- Hbb-b1 (hemoglobin, beta adult major chain)
- Mt1 (metallothionein 1)
- Clu (clusterin)
- Ski (ski proto-oncogene)
- Prl3d1 (prolactin family 3, subfamily d, member 1)
- Hgf (hepatocyte growth factor)
- Csf1 (colony stimulating factor 1 (macrophage))
- Col1a2 (collagen, type I, alpha 2)
- Nr1h3 (nuclear receptor subfamily 1, group H, member 3)
- Ada (adenosine deaminase)
- Gfap (glial fibrillary acidic protein)
- Sftpc (surfactant associated protein C)
- Pah (phenylalanine hydroxylase)
- Apoa1 (apolipoprotein A-I)
- Skic2 (SKI2 subunit of superkiller complex)
- Sgca (sarcoglycan, alpha (dystrophin-associated glycoprotein))
- Apoc3 (apolipoprotein C-III)
- Gpam (glycerol-3-phosphate acyltransferase, mitochondrial)
- Slc2a4 (solute carrier family 2 (facilitated glucose transporter), member 4)
- Mdh1 (malate dehydrogenase 1, NAD (soluble))
- Fcgrt (Fc fragment of IgG receptor and transporter)
- Htr3a (5-hydroxytryptamine (serotonin) receptor 3A)
- Wap (whey acidic protein)
- Ldhc (lactate dehydrogenase C)
- Col2a1 (collagen, type II, alpha 1)
